# BL6501 (PTK2)

Organism: Homo sapiens
Source: Harmonizome dataset NURSA Protein Complexes
Set type: protein complex
Association: protein-protein complex associations by identification of protein in complex recovered using IP-MS
Measurement: protein complex by immuno-precipitation followed by mass spectrometry

Genes (179):
ABI1 ABI2 ACTB ACTC1 ACTG1 ACTG2 AHNAK ALDOA ALYREF ARMC7 BRK1 C4A CAD CAVIN1 CAVIN2 CAVIN3 CCAR2 CCT4 CCT8 CSTA CYFIP1 CYFIP2 DARS1 DCD DDB1
DDX17 DDX19B DDX39A DDX3Y DDX5 DHX15 DHX9 DSG1 DSP DYNC1H1 EEF1A1 EEF1A2 EEF1G EIF4A1 EIF4A2 EIF4A3 ELAVL1 ENO1 EPRS1 EXOSC10 FIP1L1 FKBP15 FLNA FTH1 FTL
GAPDH GAR1 GPHN GPI GTF2I HDAC1 HDLBP HEATR1 HNRNPH1 HNRNPK HNRNPM HNRNPU HRNR HSP90AA1 HSP90AB1 HSPA1A HSPA1B HSPA1L HSPA2 HSPA5 HSPA6 HSPA8 HSPB1 JUP KCTD20
LMNA MAP3K5 MAP3K6 MATR3 MIDEAS MKI67 MSH6 MTREX NAB1 NAT10 NCKAP1 NDRG1 NHS NHSL1 NHSL3 NIBAN2 NOL11 NOS1AP NPM1 NUCLEOLIN NUMA1 PCBP1 PCBP2 PHF20 PHGDH
PKM PM20D2 POLDIP3 POLR1C POLR2E PPP2R3B PRDX1 PRDX6 PTBP3 PTK2 PXN RAB10 RAB33B RARS1 RBBP4 RFC4 RFC5 RIF1 RPL11 RPLP0 RPS27A RPS3 RPS8 RUVBL1 RUVBL2
SACM1L SERPINB3 SF3B2 SF3B3 SGF29 SMARCC2 SMARCE1 STK17A SUPT20H SUPT7L SYNCRIP SYNE1 TADA1 TADA3 TAF10 TAF5L TAF9 TARDBP TCOF1 TKT TMPO TNKS TOP2A TOP2B TRIM21
TRIP13 TRRAP TUBA1A TUBA1B TUBA1C TUBA3E TUBA4A TUBB TUBB2A TUBB2B TUBB3 TUBB4B TUBB6 UBA52 UBC UBR5 USP27X UTP15 UTP4 VIM WASF1 WASF2 WDR43 WDR75 WRNIP1
YBX1 YWHAE YWHAG ZNRD2
